early infantile epileptic encephalopathy
Mus musculus, Rat Genome Database disease ontology annotations

A neonatal period electroclinical syndrome that is characterized by tonic spasms and partial seizures.

Identifier: DOID:0050709
Synonyms: DEVELOPMENTAL ENCEPHALOPATHY WITH EPILEPSY; EARLY-INFANTILE DEE; early infantile epileptic encephalopathy with burst-suppression; EARLY INFANTILE EPILEPTIC ENCEPHALOPATHY WITH SUPPRESSION BURSTS
Parent terms: is a neonatal period electroclinical syndrome
Child terms with annotated genes: congenital disorder of glycosylation type IIm (2); developmental and epileptic encephalopathy 64 (2); developmental and epileptic encephalopathy 85 (1); developmental and epileptic encephalopathy 90 (1); multiple congenital anomalies-hypotonia-seizures syndrome 2 (1); developmental and epileptic encephalopathy 8 (1); developmental and epileptic encephalopathy 56 (1); developmental and epileptic encephalopathy 55 (1); developmental and epileptic encephalopathy 57 (2); developmental and epileptic encephalopathy 58 (1); developmental and epileptic encephalopathy 59 (1); developmental and epileptic encephalopathy 39 (1); developmental and epileptic encephalopathy 18 (3); developmental and epileptic encephalopathy 15 (1); developmental and epileptic encephalopathy 23 (1); developmental and epileptic encephalopathy 32 (1); developmental and epileptic encephalopathy 38 (1); developmental and epileptic encephalopathy 54 (3); developmental and epileptic encephalopathy 50 (1); developmental and epileptic encephalopathy 62 (1); developmental and epileptic encephalopathy 11 (50); Dravet syndrome (6); developmental and epileptic encephalopathy 44 (1); developmental and epileptic encephalopathy 47 (1); developmental and epileptic encephalopathy 63 (1); developmental and epileptic encephalopathy 40 (1); developmental and epileptic encephalopathy 45 (1); developmental and epileptic encephalopathy 24 (1); developmental and epileptic encephalopathy 65 (1); developmental and epileptic encephalopathy 19 (1); developmental and epileptic encephalopathy 60 (1); developmental and epileptic encephalopathy 51 (1); developmental and epileptic encephalopathy 61 (1); developmental and epileptic encephalopathy 37 (1); developmental and epileptic encephalopathy 4 (4); developmental and epileptic encephalopathy 31A (2); developmental and epileptic encephalopathy 5 (2); developmental and epileptic encephalopathy 14 (28); developmental and epileptic encephalopathy 3 (1); developmental and epileptic encephalopathy 49 (1); developmental and epileptic encephalopathy 41 (1); developmental and epileptic encephalopathy 21 (1); developmental and epileptic encephalopathy 27 (1); developmental and epileptic encephalopathy 13 (2); developmental and epileptic encephalopathy 66 (1); developmental and epileptic encephalopathy 43 (1); developmental and epileptic encephalopathy 48 (1); developmental and epileptic encephalopathy 16 (3); developmental and epileptic encephalopathy 17 (1); developmental and epileptic encephalopathy 29 (1); developmental and epileptic encephalopathy 28 (1); developmental and epileptic encephalopathy 25 (1); developmental and epileptic encephalopathy 42A (2); developmental and epileptic encephalopathy 52 (2); developmental and epileptic encephalopathy 46 (1); microcephaly, seizures, and developmental delay (2); developmental and epileptic encephalopathy 35 (1); developmental and epileptic encephalopathy 12 (13); developmental and epileptic encephalopathy 34 (1); developmental and epileptic encephalopathy 26 (2)
Evidence codes: IAGP association of genotype and phenotype; ISO sequence orthology

Genes annotated directly (18):
- Scn2a (sodium channel, voltage-gated, type II, alpha): ISO from ClinVar PMID:15048894
- Scn8a (sodium channel, voltage-gated, type VIII, alpha): IAGP from MouseDO; ISO from ClinVar PMID:12374766; ISO from ClinVar PMID:28492532
- Chrna4 (cholinergic receptor, nicotinic, alpha polypeptide 4): ISO from ClinVar PMID:14534157
- Eef1a2 (eukaryotic translation elongation factor 1 alpha 2): ISO from ClinVar PMID:14534157
- Kcnb1 (potassium voltage gated channel, Shab-related subfamily, member 1): ISO from ClinVar PMID:21270786
- Got2 (glutamatic-oxaloacetic transaminase 2, mitochondrial): IAGP from MouseDO; ISO from ClinVar PMID:25741868
- Kcnh5 (potassium voltage-gated channel, subfamily H (eag-related), member 5): ISO from ClinVar PMID:17576681
- Dync2i2 (dynein 2 intermediate chain 2): ISO from ClinVar PMID:24183449
- Hcn1 (hyperpolarization activated cyclic nucleotide gated potassium channel 1): ISO from ClinVar PMID:20437590
- Sptan1 (spectrin alpha, non-erythrocytic 1): ISO from ClinVar PMID:16199547
- St3gal3 (ST3 beta-galactoside alpha-2,3-sialyltransferase 3): ISO from ClinVar PMID:16199547
- Necap1 (NECAP endocytosis associated 1): ISO from ClinVar
- Scn1a (sodium channel, voltage-gated, type I, alpha): ISO from ClinVar PMID:10486327; ISO from ClinVar PMID:18804930; ISO from ClinVar PMID:28525652; 3 more
- Slc25a22 (solute carrier family 25 (mitochondrial carrier, glutamate), member 22): ISO from ClinVar PMID:15592994
- Stxbp1 (syntaxin binding protein 1): ISO from ClinVar PMID:16199547
- Gnao1 (guanine nucleotide binding protein, alpha O): ISO from ClinVar PMID:16199547
- Kcnq2 (potassium voltage-gated channel, subfamily Q, member 2): ISO from ClinVar PMID:10363917; ISO from ClinVar PMID:10482260; ISO from ClinVar PMID:25741868
- Arx (aristaless related homeobox): IAGP from MouseDO

Further genes annotated to more specific terms (186):
Trnt1, Clic3, Csde1, Fbxw5, Traf2, Arhgef9, Yy1, Tert, Cyfip2, Plcb1, Cad, Scn9a, Gabrg2, Hnrnpu, Pigq, Ctnnd2, Shank1, Champ1, Ppp2r1a, Man1b1, Chd1, Synj1, Smc1a, Wdr47, Cplx1,
Grin2d, Ap3b2, Grin1, Rabl6, Ugp2, Ccdc183, Gls, Pnpla8, Ep300, Irf3, Cfap96, Sik1, Nr4a2, Lcn8, Bax, Npdc1, Nusap1, Cnpy3, Tmx4, Dalrd3, Ufsp2, Kcnt1, Alg13, Aldh1b1, Reps2,
Cntn2, Snx27, Kcna2, Gabra2, Xpo1, Gabrb1, Snhg7, Rhobtb2, Syngap1, Tcf7l2, Dock7, Mapk8ip3, Snapc4, Plcb4, Slc25a12, Cul3, Nudt2, Ankef1, Ptgds, Gigyf1, Gad1, Wdfy3, Szt2, Fut7, Tor4a,
Itpa, Cdkl5, Gabbr2, Shank2, Grin2b, Adam22, Ank3, Slc1a2, Cacna1e, Scn3a, Chd8, Actl6b, Opa1, Tbc1d24, Cnot3, Rnf13, Arv1, Atp6v1a, Tmem141, Ugdh, Lcn15, Fgf12, Il6st, Cacna1a, Chd2,
Slc35a2, Piga, Nckap1, Slx4ip, Guf1, Fgf13, Pacs2, Gabra1, Mbd5, Lonp1, Ank2, Ptpn4, Cux2, Cacna1c, Nrxn2, Trak1, Lamp5, Lhx2, Ythdf3, Cacng2, Nsun6, Neurod2, Taf1c, Pcdh19, Mamdc4,
Phactr1, Ap2m1, Kcnt2, Snap25, Brsk2, Gabra5, Wwox, Nrxn1, Dmxl2, Nipbl, Mdh2, Ntrk2, Dnm1, Pigp, Dennd5a, Aars1, Med27, Ssxb5, Scaf4, Celf2, Egfl7, Hecw2, Tmem250, Zfp292, Mdh1,
Mkks, Pnkp, Cnot1, Cdk19, Gabrb3, Cdh1, Pigb, Zp2, Slc13a5, Sapcd2, Uba5, Sash1, Clcn3, Epb41l1, Grin2a, Dyrk1a, Lcn6, Lcn12, Pars2, Edf1, Slc12a5, Mecp2, Scn1b, Phpt1, Jag1,
Ywhag, Mir126a, Nprl3, Dpp6, Hao1, Islr2, Frrs1l, Smap1, Pak5, Ctr9, Dpp7
